Organism: Homo sapiens
Source: Harmonizome dataset DisGeNET Gene-Disease Associations
Set type: disease
Association: gene-disease associations curated from genetic association studies
Measurement: genetic association by data aggregation from genome-wide association and other genetic association studies

Genes (27):
ACE, ADORA2A, BDNF, CAMKK2, CREBBP, CRH, CRP, EP300, GAD1, GLRB, GRP, GRPR, HCRT, HCRTR1, HTR1A, KRT7, MAOA, NPSR1, NPY, OPN1SW, P2RX7, SCLY, SGCE, SLC6A2, SLC6A4,
TAL1, TPH2

Gene set: Agoraphobia
A phobic disorder involving the specific anxiety about being in a place or situation where escape is difficult or embarrassing or where help may be unavailable. (Human Disease Ontology, DOID_593)
Link: https://www.disgenet.org/browser/0/1/0/C3264595
